Organism: Mus musculus
Source: Enrichr library MGI Mammalian Phenotype Level 4 2024
Set type: genes associated with a phenotype
Resource: http://www.informatics.jax.org/

Genes (11):
- Alx1 (ALX homeobox 1)
- Apaf1 (apoptotic peptidase activating factor 1)
- Foxc1 (forkhead box C1)
- Gli3 (GLI-Kruppel family member GLI3)
- Hspg2 (perlecan (heparan sulfate proteoglycan 2))
- Ift140 (intraflagellar transport 140)
- Lama5 (laminin, alpha 5)
- MORC2
- Ndst1 (N-deacetylase/N-sulfotransferase (heparan glucosaminyl) 1)
- Scube1 (signal peptide, CUB domain, EGF-like 1)
- Shroom3 (shroom family member 3)

Gene set: Absent Neurocranium MP:0000075
